# KDM5D (lysine demethylase 5D)

Organism: Homo sapiens
Source: TFLink, small- and large-scale evidence

Targets (1692):
JRK, ZMYND8, GJC1, MRPL22, SCNN1A, MATR3, VPS29, ITPKA, SLC25A10, STXBP3, FAM50B, MPDU1, LEMD3, CELF4, KLF4, DMAP1, RNF121, RNF13, NXN, CBX1, EIF4H, PLK1, ATXN10, SH3PXD2B, C15orf40,
CCDC107, SFT2D3, AXIN1, EXD2, GTF3A, PSG11, IL5, CLN6, TMEM9, USP14, TMEM268, CALM2, LMCD1, ARPC2, ATP5MF, PPP1R36, C8orf48, HSD17B6, ARHGEF4, SP140L, NUP93, FNDC3A, PDIA5, RPP25, HNRNPF,
PKP2, URGCP, ZNF280D, RPN1, NFE2L3, TUBA8, TASOR2, LHX6, CDK10, RNF227, PRPF40B, HSP90AA1, EIF2AK4, PFKFB3, TXNDC12, STAT3, DNLZ, XDH, CENPA, PTMA, TNFAIP3, DDX21, LRRC20, GPR176, GPATCH8,
PTPA, SEC23IP, ADCY4, HK1, MRFAP1, LRRC61, AK7, ZFYVE1, FGD4, UQCC1, NRBF2, IRAK4, VMP1, ATP10A, EIF4EBP2, RHNO1, NFE2L2, SMC1B, AKAP11, B3GALNT1, UTP25, ZNF114, PALD1, PAPOLA, PPP1R3D,
PHF20, CCDC137, RANBP3, NARF, MOSPD2, AJUBA, ZNF181, SMIM10L2A, KIFC3, VPS16, MAP4K5, ZFAND4, C11orf24, HSPG2, CDIN1, DUSP4, SAYSD1, BMP4, ACE, CD6, SDF4, PRORP, MYL6, HSPA9, SMAP1,
THEM6, SLC25A6, STXBP1, STAB1, MBD6, ANKUB1, FABP3, SNRNP25, MPPE1, PGAP4, CCDC25, KIAA1586, JARID2, ARRDC1, DNAJA1, CDK20, ZNF473, SLC7A6OS, MAP7, THUMPD3, MAPT, GINS3, CFDP1, CHN2, CLDN12,
HMGA1, STING1, DDX31, REEP2, DALRD3, SPIDR, SLAMF7, DNAAF4, PACSIN1, KEAP1, SLC43A1, MAST2, TCF24, SLC25A37, FNIP2, ANGPTL4, CALM1, TWSG1, IFI16, RHOT1, RBM3, CRYBG2, PPIA, ARFGAP3, TRIM8,
WDR35, C3orf80, JPH1, ABCC4, RNF138, CDK5R1, TOMM20, ZNF707, EBF2, FUT4, RAD50, PTPMT1, NANP, ETS2, TDRP, ZFP30, RFC1, GNL3L, DGAT2, RAE1, CATSPERT, IL32, ARL6, DGCR8, DAW1,
TM9SF3, HM13, AMN1, CHML, UTP11, TRIP6, ATP5MC2, RNF2, NOC3L, ZNF800, XKR9, LHFPL5, CDK5RAP3, NXT1, MTA1, ASXL2, STIP1, YBX2, CEP295, PURA, EXOSC5, LCORL, ARFRP1, PUF60, NDUFS3,
ATPAF1, ARPP19, LTBP2, APOL2, SRSF5, PSMC4, NFYB, TMEM184A, ZNF598, RIC3, EPB41, NDUFV3, TNIP1, RNF145, GRK4, TSPO, TBX6, CCDC47, RTN1, IL4I1, MFF, SENP3, ZNF3, DDX50, ERCC6L,
TLCD3B, TSPAN14, MTHFD1, RAB12, BTG2, NEDD8-MDP1, SPDYA, EMG1, PDLIM1, KCTD14, ARMC6, ARHGEF33, DGKE, MAPKAPK3, GPC2, HAUS4, DYM, TGFB1I1, PARK7, CD9, HNRNPA0, SGTA, ODC1, SSR3, MSTO1,
KRR1, HELZ, SLC7A5, POGZ, CCNB1, TCFL5, PARN, SNF8, PTPN20, FLII, SLC35B3, AGGF1, PPHLN1, CA12, MYCBPAP, TLE3, ZNF280C, ERGIC1, FTL, EGLN3, CCDC122, EZH1, TMEM14B, DNAL1, INSR,
ANKS1B, PTCD1, RSRC2, SCAMP5, GCC1, PTPRH, ACSM3, HPDL, THAP7, NPL, FAM174C, PRR13, SMC3, YJU2B, PDX1, PTAR1, APC, AFF4, TRPC4AP, ACTR3C, GTF3C6, USP44, AHNAK, NNMT, MIDN,
COMMD6, MAPKAP1, NME6, STAT1, ACTR2, CASC3, TARBP2, MAP3K7CL, HINFP, MLH1, MRRF, APPL2, TMEM183A, ZNF7, MBD3, UCHL3, DOCK1, ZCCHC7, ADNP, MADD, SAXO5, KMT2C, DISP2, FAH, DIS3L2,
TEAD3, KRT18, GNG4, CSNK1E, RGS16, GSAP, RSL1D1, PDE3B, ZNF628, ALG8, AKR1A1, PALM2AKAP2, SEC24A, RASIP1, PPP1R9A, EMC1, FANCL, ARMC5, FOXK1, LETM2, ARFGEF1, FBXO10, PNRC2, NHLRC1, AKT3,
DNAJA2, KCNH4, DNPH1, RBM4, PPP4R1, RAB11FIP3, ANXA8, EN2, ME3, UHRF2, CSTF3, EPDR1, MRPL4, PCID2, SRP19, PIWIL4, FBRS, PRPF3, RPL19, SKAP1, RCC1, ATXN2L, ELOVL1, TK2, PHF10,
ZNF232, PRKACA, CIB2, CNNM1, RNF212, ATP5F1A, HIRIP3, BCL2L13, AMZ2, SPTY2D1, MIS18BP1, RBM18, RPS13, LTBP4, UBASH3B, POLR3A, TRPM7, ZNF764, STARD7, SHTN1, TRIM45, CHP1, METTL2B, INTS3, EIF3L,
CLCN7, APPL1, ARL16, TOR1AIP1, CAPN12, PPM1G, NHLRC3, FAM81A, ZNF30, H3-3A, MFAP1, FRAT1, PUS1, PCOLCE2, FABP6, CASP2, SOAT1, KRT80, LZTS1, WDR90, GDF15, CMBL, GCFC2, DHX57, SIPA1L3,
GNL3, GNL1, LY6K, FAM13A, EIF3B, OSCP1, PRP4K, KCNK6, KANK1, GXYLT1, CES4A, FN3K, TMEM243, PSMG3, TRAJ7, TATDN1, ZBTB35, TIMM8A, KHSRP, IFRD1, LAMTOR1, JAK3, RMP64, ACVR2A, SLC12A6,
DCLRE1C, HORMAD2, SNRPD1, DDAH1, NMRAL1, CCNJ, BRDT, BMERB1, HSPE1, KCNC3, ANGPTL6, LTBR, DENND2D, C2orf42, CPNE4, APP, DMAC2L, PC, TGOLN2, ATL1, ATP5ME, SEC61A1, PCSK6, KLF6, CEP41,
UBE2D2, SDHAF1, LEPROTL1, GDAP1, HAUS6, SHLD1, TMED2, RPS26, AKAP10, KRT10-AS1, LONRF3, LDHA, GRAMD1B, BDH1, TMEM108, HINT3, COPS6, SYNJ2BP-COX16, C11orf68, DHX29, GPX1, NUP62, VRK3, CEP76, SLC22A5,
NPC1, PGAM5, USP54, MYL6B, MAPK8, NPRL2, SLCO5A1, MACROH2A1, WDR36, PARVB, ERP29, SLC60A2, PPM1B, CCDC136, CNIH1, PDCD11, ZBTB17, ZNF692, ZBP1, TRIM7, PABPN1, MYEOV, NVL, PRMT7, EBAG9,
ERMP1, RUBCN, TGM5, MCM5, LIAT1, TOLLIP, RALGPS1, PHF14, CLK2, MICAL3, SRSF11, USP2, DLX6, TTI1, PRIM1, ZFYVE28, COX18, HENMT1, CYTH3, DFFA, CORO1C, WDR74, NMT1, RAB3GAP1, TTC28,
MRPL20, FAM124A, EOGT, TSPAN1, SKIC2, MRPL53, CYB561, FSTL3, DLGAP4, PFN2, MALSU1, CCDC66, TSEN15, NADK2, ANKRD13A, SYP, PSEN2, TELO2, HMGA2, C9orf85, NCOA3, DRC4, WEE1, SGK1, MIER2,
ZNF426, USP28, MRTO4, MAEA, IAH1, TULP2, VPS26C, ASAP3, COX20, ECHDC3, MAK16, FGFR2, IGF2BP2, RASGRF1, CLNS1A, BTBD19, SCRIB, ANO10, LSM14B, TRAP1, CCDC51, TCF25, APEH, NRG2, DDB1,
RHBDD1, CPVL, CELF2, PPIH, PPT1, SGK3, NELFE, TRPM4, MKLN1, SOD2, CDK5RAP2, EBNA1BP2, CPM, HERC1, ASTE1, DIS3L, CASP8, HMCES, PTP4A2, RPL7L1, RPS7, EZH2, BCL3, NGRN, ITGAM,
SHROOM3, GSR, KRCC1, PDK1, FAABTP, PBRM1, SF3A2, CYREN, UBE2Q2, SUPT3H, ELAC1, TRIM55, POLI, RRS1, LCMT2, SPHK1, LENG8, SUGP2, TIMM50, CD37, MTG2, FBXL18, RPS6KA5, TBX20, TULP3,
TKT, KBTBD12, ANP32E, SQOR, RTL10, UBE2M, ZZZ3, PPAN, KYNU, STX4, LRRK2, ASCC2, BRK1, POLR2A, HAS2, EVI5, MIMS1, PSMD9, YES1, WDR76, ZNF121, HSPE1-MOB4, ATP6V0A1, ATG16L2, SIGMAR1,
UBAP2, ABCF3, CADM4, CTSC, ABCA3, RPL31, CDS1, NHLRC2, HACL1, SHKBP1, TIAL1, PDZK1IP1, TPST2, POGK, HEXA, HNRNPL, ANLN, TAOK2, ASPSCR1, TCHP, TTC39A, ARF4, GTF3C4, ZNF510, CISH,
ZNF331, STOM, GALNT14, KRT10, SGCB, RAD9B, PIGL, MEST, CPNE2, TESC, RNF103, GUSB, TIMM9, STK25, CALM3, LYN, PPFIA4, ZMAT1, HLCS, TFAP2A, RAMAC, HSPB1, RAB4A, DENND2B, CLN5,
SNRNP70, PRELID3A, ATXN7L1, ANAPC13, CDIP1, PITPNA, SPCS2, TNRC6A, PNMT, HESX1, HTATIP2, FADS1, MEX3D, PKNOX1, NIPA1, CAV2, RNF4, CEP63, CCDC88C, B3GAT3, SFMBT1, SLC12A2, STAG3, RNF144A, INO80E,
MARVELD1, TUBGCP3, NBPF1, RNF130, CAMK1D, TXNRD1, COA1, MRPS27, VDAC3, BCL7B, SMPD2, RBM26, TOMM40, BCKDK, NFE2L1, FOXN2, C19orf38, FAM151B, INPP4B, SAMD9L, BMPR2, E2F6, CNOT12, PSMD4, ARNT2,
METTL8, PDS5A, GABPB1, SYNGR4, HPCAL1, RBAK, OXA1L, ZNF781, ARAP3, IP6K1, OXCT1, CDKN2D, CTU1, ZNF460, SEC24C, SLC45A1, ICA1, SLC25A39, RYBP, ABCB9, MCMBP, PRR3, BIN1, PIP5KL1, EPB41L4B,
ABLIM3, IMPA2, UBE2G2, LUC7L3, SYCE2, NAGA, CEMP1, COQ8B, TXLNA, ETFA, TOE1, DERL2, TNKS2, GPR27, C2orf81, TBX2, HDAC2, MAD1L1, XYLB, RUNX1, RNFT1, TMEM248, WWC1, DIABLO, DCUN1D4,
PRKCH, TNNC2, GTF3C3, C6orf62, IVNS1ABP, PBX1, DMKN, SNAI1, PAAT, DNAAF5, TRA2B, E2F5, DUSP7, CCDC126, CHCHD1, ABHD17B, NADK, ESYT3, C17orf67, SHC1, IFT27, ETV3, ZNF212, EIF2B3, NEDD8,
PAX8, DSCAML1, ZNF75A, L3MBTL1, CSF1, VAMP1, PPFIBP1, FASTKD1, IRAK1BP1, RGCC, S100A2, MAJIN, TOMM34, SLC8A2, KSR2, HOMER2, TCTN1, HNRNPH1, PSORS1C1, TRIM59, C7orf25, ATP5MF-PTCD1, SMARCD3, DAGLB, TMEM97,
DSE, TEX14, P4HA2, MANBAL, PLBD1, SCAF4, CSF2, ZNF12, PEDS1-UBE2V1, SLX9, RPL37, GALC, AFAP1, ZNF581, ABCB7, SUPV3L1, CABLES2, LSM14A, KRTAP2-4, CNTLN, MFAP3L, RAB8A, ZFYVE27, CYP24A1, PIGW,
NSMCE3, LYRM9, ASRGL1, C10orf55, WTAP, ANKRD11, DBNL, SOCS7, APOO, RBM14, PTRH2, FANCB, ZNF513, FANCC, CLIC4, TTC39B, SEC61A2, LIN7B, TMCC3, SETMAR, PI4K2B, SUMO2, BLOC1S2, GMPR2, PIK3CB,
RCOR3, RBMS1, ZNF214, PRKAG2, SYF2, UBE2Q1, LACTB2, STMN1, HSPA2, RPL3, LRRC34, C1orf198, GVQW3, MFSD1, POLE4, GOLM1, RPS20, MSH5, CCDC117, PRAF2, C2CD2, ZNF783, ACVR1B, CDCA7L, SMG1,
GRN, SH3TC1, MYBBP1A, STRN3, FKBP7, TSLIG1, IFI27L1, ULBP2, POLR1F, SPAG4, ZSCAN26, CHD1L, RIN3, ILKAP, WDR54, KBTBD2, RAB27A, TSACC, ANKRD29, LACC1, GLO1, CCDC12, HSF2BP, L3MBTL3, CALCB,
BARD1, FJX1, TEX30, EEF1AKMT1, GRK6, MCAM, KIF18B, FAM76A, BEST3, NUDC, CXCL2, MXD1, MOK, DPH5, RRM2, NLRP12, OTULIN, RAB3GAP2, ZNF311, PHF19, PAFAH1B1, UQCC3, FAM111B, C19orf33, SESTD1,
CHST11, BEAN1, LRATD2, KPNA5, FAM221A, ANKRD40, FMR1, OXSM, TRIM39, GNB2, SATB2, TRNAU1AP, C12orf56, ADAM9, ALKBH5, SH3BP4, TGFBI, GLDC, CMTM3, AGBL3, ANKRD54, CBL, ARHGDIA, GDI2, IQCN,
NDUFB9, TUT7, ZNF354C, CDC73, DNAJC1, OAS1, POLR3K, EPS8, MUTYH, VHL, IRAK3, GAB2, CEP131, ARHGAP32, RIOX2, DERL3, SLC2A1, TBC1D15, AARSD1, SNX30, UGGT2, EIF4E3, HAUS1, CLPX, PATL1,
CRCP, CANX, NEK9, KANSL3, ZNF483, HEMK2, ZNF638, BTF3L4, DNAJB12, B4GALT4, DUSP6, NOSIP, HSPBAP1, STRIP1, MFSD2A, CCN5, ALG6, SLFN13, PPP5C, KCTD10, PRIM2, RNASEH1, GAREM2, USP4, VDAC2,
POLR3G, GTPBP8, B4GALT6, STEAP1B, NEK3, NQO2, MTCL1, RPRD1B, ING5, CEP250, OLA1, SRSF1, WIPF2, PLIN2, DCLRE1A, CFAP20, SFT2D2, STK24, CPSF4, GLUD1, SEC14L1, ZNF532, PMS2, STARD5, AZIN1,
CDC42EP1, SMG6, LYPD5, STK32C, WBP1L, STX1A, IREB2, TMEM263, IGF2R, ETV7, STRA6, RANBP2, PPA1, RAD51C, ADORA1, TATDN2, DEK, SH3BP2, THOC2, THOP1, SFMBT2, ADAM15, CSTF2T, GPLD1, MCMDC2,
EPM2AIP1, SHISAL2A, MTA2, G3BP2, MYO1C, CTSB, CDCA4, DERA, REN, PPP1R3G, HHAT, KRAS, L2HGDH, MORN2, ACACA, TRIM47, DGUOK, ZNF343, SRGAP3, NEMF, NRP1, ALAS1, ROBO4, TRPV2, RHOBTB1,
LEFTY1, DHTKD1, QNG1, ZNF292, NIPAL4, CCT3, ZNHIT6, ESF1, CNNM4, TIMMDC1, CHMP3, TACC3, TTC23, ISLR2, MAPDA, SIMC1, ALDOA, NDUFAF5, RGMB, CAPN2, INO80, DHX40, WWTR1, MYH9, ARL14EPL,
FAM174B, BLCAP, RABGGTA, DAPK1, CNBP, IDH2, LRRC8B, PAFAH2, B4GALT1, RASAL2, TASOR, ANKRD65, DDX10, SUZ12, NUMA1, EPHA2, COASY, EFCAB6, ITGA6, ZYX, RAD52, CNOT2, FAM53B, KCNMA1, TMBIM4,
TMEM25, NDFIP1, NDRG3, PAFAH1B2, RIBC2, CABLES1, ANKRD13D, SLC3A2, HLTF, MEPCE, NUP98, ZNF514, EDF1, CLIP4, MGA, HHEX, PIGZ, ZNF79, FAM217B, RBM43, UBR4, MIDEAS, SMIM12, SBNO1, C2CD5,
GNB4, SEC14L4, HERC4, KIAA0232, CKLF, TNFRSF10C, AGPS, COPS5, AIMP2, TYK2, P2RY6, HNF4G, NAIF1, ATF5, CSPG5, SMURF2, SLC34A1, GDF5, DEPDC7, TTC12, MGLL, DNA2, ZNF404, PCIF1, PDHB,
PLPP4, PSMD7, FBXW4, FICD, GSTA4, COL7A1, LBHD1, MTERF2, ADK, TBC1D20, ZNF248, CC2D1A, SHB, DYNLT4, DNAJC11, ZFP3, RIC8B, DHX8, CYRIB, STT3B, FHAD1, CKLF-CMTM1, CLTCL1, APH1B, PNPO,
SGK2, CEP170, SRSF4, GALT, GLS2, LARP1, TRIM14, BFSP1, WDR1, SACK1A, RIOX1, ZNF48, TUSC3, MIS12, VARS1, GNA13, SPG11, DUSP2, DIP2A, UBE2D4, COA7, MPLKIP, PKP1, FBXL17, MAP2K7,
RBM6, SECISBP2, GCHFR, CCDC185, ZNF341, ARHGAP45, TAF6L, FOSL2, TMED1, ATIC, MTHFD2L, QSER1, PON2, SMIM10L2B, MPHOSPH6, CREB5, TM4SF19, PPP2R2A, GEMIN5, PPP2R3C, ZNF223, NEXN, LRRC8A, ALKBH2, HOXC8,
SNX21, MTREX, AKR1B1, SLC44A1, ZBTB14, MRPL16, CDC25B, NOD1, ADIPOR2, ZNF318, ITGA3, EXD1, WDR73, DRAM1, RHOBTB2, FEZ2, CP, H2BC14, METTL5, ZNF264, ZNF584, PEDS1, C1orf216, QRFPR, BCL7C,
IKZF3, CDK4, GATM, CHD7, RPS11, OPLAH, FOXK2, SLC17A5, MLXIP, SRP14, ZNF485, RASSF1, SMAD7, SFN, CYB561D2, GPR180, YARS2, JAK2, KDELR3, MAZ, LETMD1, C11orf86, LRRC8D, WDR33, ZGPAT,
MRPL12, ABCC2, NGLY1, ANKRD27, RPS5, FTH1, HLF, MAPK1IP1L, RMI2, KRTCAP3, NAA35, LZTFL1, KRTAP2-3, REXO2, MBOAT2, KRT7, CCDC86, NOP14, TPRA1, SYTL3, TRAF4, KLC1, C1orf74, TKFC, ZFR,
ACY3, TCERG1, PGLS, CRLF3, DEUP1, LRRC28, CAPG, CCDC125, ZNF544, DTX4, SPINDOC, SLC27A2, PGGT1B, USHBP1, MGAT1, CIMIP6, STARD9, EHD1, NTPCR, MICU1, ACAP3, ZNF320, TOP1, WSB1, KIF2A,
QTGAL, TGIF1, WWP2, CHAF1A, DR1, CAMK2D, EPHX4, KMT2E, TIGD7, CCDC91, ATL3, MTMR2, LZTR1, NAPEPLD, SKIDA1, DCBLD2, EZR, ESD, LSS, BTD, DPP9, TEX38, BMP6, ELL3, THAP12,
STON2, OSGEPL1, NAB2, HNRNPH3, RLIG1, HSPA4L, PTPN21, PROSER1, SLC67A1, RNF213, AEBP2, MYO18A, PGCKA1, PSMA3, TXNDC11, PLEKHJ1, NPTX1, CBX7, GTF2IRD1, UBE2E1, LRRC27, TAF7, MPV17L, CATSPERE, NEMP1,
ZNF879, MR1, POMGNT1, ZNF8, AOX1, RAD21L1, RPH3AL, SUGCT, FBXL5, ACY1, SQSTM1, TMA7, ZNF283, CLTB, RRP1B, DDX1, DDX42, PSMA1, TJP1, GFAP, BACH1, CENATAC, KHDC1, EIF2B5, TTLL12,
SPOP, SLC49A4, TXNDC15, CBR1, SLC9D1, ITGB1, GGACT, MCL1, FAM193B, WFDC3, EIF3M, MNS1, PKIG, CLIC1, ALDH1A2, HMOX2, TMEM143, SUSD1, IER3, PRCC, RFX2, TAF12, LMNA, MED15, XPO6,
IL6, IMPACT, OTUD5, MTLN, TRIM16L, TRMT10C, TBC1D24, ZNF37A, GATAD2A, TMEM165, ASB8, VEPH1, CDC16, CDPF1, CEP120, TLL2, SP5, HYI, SYNJ2BP, ATG14, DHDDS, RHOG, PPFIA3, MSMP, SLC25A21,
SEMA4B, XRRA1, USP37, CWC25, PITX1, BRME1, WSB2, RPTOR, CCDC112, CEP68, KLHDC2, SCAPER, NAGLU, NSUN5, KIF17, MDC1, ABCB10, MYO1B, HGH1, NPEPPS, RO60, EXO5, LSM10, DUSP28, TGFB2,
BCKDHA, SMAD2, SLFN12L, CENPF, CHD9, IGFBPL1, ABHD5, TMEM106B, GCDH, AKR1E2, DONSON, NEK11, CDKN2C, NR1H2, BRD4, CHEK1, MAPK13, TFRC, MYO19, DDX56, ASPH, FYCO1, UCP2, INTS4, RBP4,
SEPTIN2, ZNF785, DRAP1, ERVMER34-1, GNB1L, OPA1, COMMD10, KLHDC1, OPN3, MAX, PCBD1, PDE12, MORC2, SNRPB, CMTM7, TYW2, RNF32, NRM, NUMBL, CREB3L2, TRMT61A, IL10RA, MGAT5B, BTAF1, TCAIM,
OTUD4, SH2D6, IKBKG, LIMA1, KRTAP4-9, IFT81, REX1BD, MRPS31, RBAK-RBAKDN, RBBP4, CTSF, IWS1, SETD5, ITGB2, POLE2, PIWIL2, SLC25A15, PAXX, PRR34, ZNF574, FRMD8, AGAP3, MST1R, PIGH, KIAA0586,
RNF34, RREB1, NEFM, EPB41L5, SLC25A13, RIOK2, MAP7D3, CNOT9, CCDC106, PUM2, ACYP2, ZNF580, TNFRSF1A, LTV1, KCNK15, KIFC1, LRP12
